# superoxide metabolic process

Organism: Homo sapiens
Source: miEAA, miRPathDB GO Biological process mature

microRNAs (4):
hsa-miR-1-3p, hsa-miR-148b-3p, hsa-miR-153-3p, hsa-miR-574-3p
